# Dmel\CG1233 (uncharacterized protein)

Organism: Drosophila melanogaster
Source: TFLink, small- and large-scale evidence

Targets (6):
PlexA CG43736 RpS3A CG14434 plexA-RB CG33691-RB
